# adrenergic receptor signaling pathway

Organism: Xenopus tropicalis
Source: Gene Ontology annotations
Aspect: biological process
Evidence codes: IBA biological aspect of ancestor; IEA electronic annotation

A G protein-coupled receptor signaling pathway initiated by a ligand binding to an adrenergic receptor on the surface of a target cell, and ending with the regulation of a downstream cellular process.

Genes annotated directly (3):
- adrb1 (adrenoceptor beta 1): acts upstream of or within, IEA
- adrb2 (adrenoceptor beta 2): acts upstream of or within, IEA
- lmbrd2 (LMBR1 domain containing 2): involved in, IBA

Further genes annotated to more specific terms (18):
adra1a, adra1b, adra1d, drd1, drd1c, drd5, hrh3, hrh4.b2, hrh4.g2, htr1a, htr1b, htr1d, htr4, htr5a, LOC100490372, LOC100498398, LOC116411706, LOC116412276

Identifier: GO:0071875
Synonyms: adrenergic receptor signalling pathway; adrenoceptor signaling pathway
Parent terms: is a G protein-coupled receptor signaling pathway
Child terms with annotated genes: adenylate cyclase-activating adrenergic receptor signaling pathway (20)
